# HP_ABNORMALITY_OF_THE_MIDDLE_EAR

Organism: Homo sapiens
Source: MSigDB 2026.2.Hs, Human Phenotype Ontology

Abnormality of the middle ear. An abnormality of the middle ear. [https://orcid.org/0000-0002-0736-9199]

Members (678):
IL6R, IRF4, HEPHL1, EYA1, FOXN1, FOXJ1, TNFRSF13B, KIF1B, NOTCH2NLC, KAT6A, CD247, IGHG2, RTL1, HLA-DPB1, DLX4, DRC4, COG1, GAS2L2, HDAC4, JMJD1C, TSHZ1, ARL6, SPI1, SPAG1, SLF2,
G6PC3, PLD4, RNU6-1, CNOT3, TBX22, CREBBP, GJB2, CD40LG, MAPK1, IGKC, DVL1, ODAD3, BUD23, KIF7, PDPN, SF3B2, KMT2D, AMER1, BRWD1, DNAH7, NRL, RECQL4, NIPAL4, FOXP1, STAT3,
SNX10, PEPD, SLC25A11, FAM20C, TMEM127, WDPCP, ALX1, CD4, DHDDS, CDK5RAP2, PSMB8, PORCN, COL1A1, RGR, IDH3B, BBIP1, B3GLCT, SEMA4A, LTBP3, HYAL2, DNAAF2, SEC24C, ROR2, HAX1, NOTCH2,
SKI, COL2A1, SPATA7, PRKCD, FLNB, DNAAF19, DLG1, HIRA, CCBE1, SDHD, SMC3, CYP4F22, ARL2BP, ZNF513, HLA-DPA1, IL7R, AIFM1, STIM1, GALNT2, AIRE, ZNF699, PCYT1A, PTBP1, AP3B1, RNF168,
GUSB, JAGN1, IKZF2, ANKH, ZNF408, MKS1, PIK3R1, CFAP300, LZTFL1, RSPH9, CCDC39, LBR, DNAJC30, RET, GMNN, FH, PLCG2, WDR26, NEK2, OSTM1, FANCI, BBS7, AHI1, RSPH4A, FCGR3A,
COQ8B, FKBP6, PRCD, HKDC1, RFXAP, SH2B1, FAT4, TGDS, TRPS1, DOCK8, SAG, IL6ST, PTH1R, TBC1D32, LMNA, DNAAF1, KCNAB2, MYH3, CTSK, DHODH, HLA-B, CNGA1, RAI1, TRIM32, NIPBL,
ALOXE3, NAA10, ERCC6, CXCR4, BBS1, DNAJB13, MCIDAS, FSD1L, FBXO11, CTBP1, PLG, POLR3A, POR, FEM1B, APC2, FGFR3, BBS2, ZNF469, CFAP52, PRDM5, PGM1, DRC2, RAG1, DNAAF11, OFD1,
RPS28, ATXN7L3, PIGL, DNAI1, FGF3, DIAPH3, IFT140, POU3F4, CLIP2, DHX38, CCDC47, BBS10, SPTBN1, CYBB, DNAL1, ZMPSTE24, SLC35C1, FRAS1, DOCK2, SDHAF2, IGHM, SPEN, TAF4, P4HA2, PDE6G,
TTC8, MEOX1, CREB3L1, NSD1, PROM1, AK2, EIF4H, SMARCA4, BCOR, CFI, SMARCD2, USP26, DNAAF5, TULP1, MAK, VPS37D, MAGT1, METTL27, DDR2, CFAP221, GTF2IRD1, KICS2, ADAMTSL2, PGM3, CDH1,
NME8, NME5, TLR8, RDH12, DNAH11, MAN2B1, STAG2, RREB1, ICOSLG, GUCA1B, ELMO2, AMOTL1, MGP, TFE3, SLC7A14, UFD1, CTNND1, PCARE, TSR2, GNB2, NAXD, ROM1, CASZ1, ATN1, GRIP1,
ROBO1, SPINK5, BMP2, STAC3, ARVCF, OTOF, AGR2, TRAC, SDHB, CFAP418, SOST, DHCR7, ICOS, DNAH9, PDGFRA, ARID2, RIC1, TMCO1, CFAP20, HOXA2, RFX5, ERCC8, BLM, PRKCZ, ODAD1,
TNFRSF13C, FOXL1, CCDC40, GP1BB, MSX1, CERKL, LRRC56, KLHL7, COL11A1, NSD2, GNS, SAXO6, MERTK, COL11A2, CEBPE, INSR, GTF2IRD2, TBX1, ARSL, SLC25A24, UBE4B, TELO2, RP9, NCF4, SLC37A4,
FLT3LG, BLNK, RNU4-2, CARMIL2, CFAP298, SMG9, AGBL5, BORCS5, SHARPIN, LIG1, PIK3CG, ACP5, NFKB2, CD3D, DNAAF3, AFF4, FBN1, SNRPB, ADAT3, SALL4, POLR1A, NHEJ1, NXN, ENPP1, DDB1,
TMEM216, IFT88, PAN2, EIF5A, GATA2, DNAI2, ZNF341, IDH3A, CD19, SH3KBP1, FKBP14, KDM6A, TCIRG1, KIF15, CORO1A, FZD2, ARL3, AHR, CLCN7, GSC, IGLL1, HYAL1, UBB, RAG2, TOP2B,
DNAAF4, NBN, CYBC1, RAC1, RNU6-2, PRPF31, SF3B4, SEC61A1, GNPTAB, LRRC8A, H4C5, KDM6B, LETM1, NKX2-1, BPTF, LRRC7, FAM161A, KIAA1549, PHIP, PRKAR1B, CD28, CTLA4, NOG, RPS23, USB1,
RELB, POLR1C, DCHS1, FOCAD, CA2, CD3E, POLR1D, TAF11, DOT1L, DHRS3, FANCF, IL2RB, FREM2, CFAP74, GDF5, SDCCAG8, DNAH5, BBS9, SGMS2, TAOK1, TMEM231, RPS26, SNF8, CPLANE1, EYA4,
TBX4, ADA2, TMEM67, FGFRL1, ELANE, RAC2, RP1, IDUA, IFT74, PRPF8, FAM149B1, NPHP1, RFXANK, PRPF4, IFT172, NCKAP1L, HNRNPK, SMCHD1, IMPDH1, RBP3, STX1A, PRTN3, KMT5B, A2ML1, SRY,
ABCC6, NOTCH3, PAX1, BAP1, TP73, IMPG1, PRORP, SPEF2, TFAP2A, TTC12, MYCN, SETBP1, TP63, CFAP45, CTNNB1, TLK2, AMMECR1, CDCA7, SLC25A12, FGFR2, PDE6A, ADAMTS3, IL2RG, PDE6D, MAP3K7,
PNP, TMEM270, RP2, EYS, IGBP1, DOCK11, HGSNAT, JAK3, SIX1, WFDC2, SYK, KIZ, VARS1, ALPK3, MLXIPL, EDNRA, MPDU1, SRCAP, GDF6, ODAD2, IKBKG, MASP1, B3GALT6, LUZP1, EXT1,
TNRC6B, CD3G, DPF2, TNFSF11, DNMT3A, EP300, EDN1, RNU5B-1, ZFX, LRBA, ITPR3, PRPF3, IL17RA, CDHR1, CLRN1, RSPH1, ASPRV1, ZMYND10, TBL2, CLXN, RPE65, ODAD4, GRHL3, HYDIN, RPL11,
AHDC1, RNF2, VHL, MMP23B, PIGB, BEST1, HDAC8, TNFRSF11A, IMPG2, FBXW7, PIK3CD, KIAA0753, GTF2I, CCNO, PIGG, USH2A, ELMOD3, SCLT1, ZEB2, CACNA1B, IFT27, PDCD1, RLBP1, COMT, CYBA,
FMR1, SOX9, CD79A, SCAPER, ABCA4, OCRL, AGA, CRX, TGM1, EFTUD2, MED16, LONP1, NCF2, DAW1, PCGF2, RUNX2, ZFPM2, POMGNT1, STK36, TRAF3, NECTIN1, MKKS, LIMK1, ALX3, TOPORS,
BRD4, CEP19, CHD7, GABRD, DNAAF6, IL11RA, RAD21, C1QB, DRC1, RNU6-9, RSPH3, DLK1, SMC1A, CIITA, BMP4, CHRNG, UNC119, CC2D2A, PSMD12, SDR9C7, RNU4ATAC, CR2, GLRA2, ELN, TWIST1,
LRP5, IFT43, MAX, HSPG2, PRDM16, SETD2, TAP1, TCTN3, NFKBIA, CA4, NFIX, SNRNP200, BBS12, DYRK1A, COBLL1, HLA-DRB1, PRPH2, RAP1B, BTK, COL1A2, FBXO22, SULT2B1, KMT2A, POLR1B, DCLRE1C,
ALMS1, SIX5, PTPN22, ANKRD11, PRRX1, NF1, TUB, SIN3A, CRB1, ARHGEF38, PIK3C2A, ANAPC1, IDS, RAB23, SP7, MDH2, SDHC, CDC42BPB, RHO, IKBKB, ARHGEF18, RNU6-8, TCF3, FLNA, REEP6,
ZBTB20, IRF6, BORCS8, DNAH1, WAS, ARHGAP29, DLST, PDE6B, MAU2, IL21R, NELFA, NEK1, RERE, CEP290, TCOF1, CNGB1, BAZ1B, MEG3, SDHA, FGF9, CBLB, H4C3, TAF1, POGZ, THRB,
BBS5, NCF1, ALOX12B, MNS1, PIGH, PTEN, TPP2, GJA1, CDH11, ABCA12, FSCN2, TXNL4A, PRPF6, NR2E3, RPGR, ACVR1, RFC2, EPAS1, LRAT, FGF10, DPP9, CD79B, NEK10, ADA, BBS4,
CPLX1, LIPN, RP1L1

Exact source: HP:0000370
